# 2-alkenal reductase [NAD(P)H] activity

Organism: Arabidopsis thaliana
Source: Gene Ontology annotations
Aspect: molecular function
Evidence codes: IBA biological aspect of ancestor; IDA direct assay; IEA electronic annotation

Catalysis of the reaction: n-alkanal + NAD(P)+ = alk-2-enal + NAD(P)H + H+.

Genes annotated directly (4):
- AER (alkenal reductase): enables, IDA PMID:16299173; IEA; IBA
- AT5G17000 (Zinc-binding dehydrogenase family protein): enables, IEA
- AT3G03080 (Zinc-binding dehydrogenase family protein): enables, IEA; IBA
- AT5G16990 (Zinc-binding dehydrogenase family protein): enables, IEA; IBA

Genes annotated directly: enables, IBA (6):
- AT1G26320 (Zinc-binding dehydrogenase family protein)
- AT5G16960 (Zinc-binding dehydrogenase family protein)
- AT5G16980 (Zinc-binding dehydrogenase family protein)
- AT5G37940 (Zinc-binding dehydrogenase family protein)
- AT5G37980 (Zinc-binding dehydrogenase family protein)
- AT5G38000 (Zinc-binding dehydrogenase family protein)

Further genes annotated to more specific terms (1):
AOR

Identifier: GO:0032440
Synonyms: 2-alkenal reductase [NAD(P)+] activity
Parent terms: is a oxidoreductase activity, acting on the CH-CH group of donors, NAD or NADP as acceptor
Child terms with annotated genes: 2-alkenal reductase (NADPH) activity (3)
